Organism: Homo sapiens
Source: Human Phenotype Ontology gene annotations

Genes with this phenotype in their diseases (4):
- MMADHC (metabolism of cobalamin associated D): Methylmalonic acidemia with homocystinuria, type cblD (ORPHA:79283, very frequent)
- TCN2 (transcobalamin 2): transcobalamin II deficiency (OMIM:275350, 1/1); Transcobalamin II deficiency (ORPHA:859, very frequent)
- MTRR (5-methyltetrahydrofolate-homocysteine methyltransferase reductase): Methylcobalamin deficiency type cblE (ORPHA:2169, very frequent)
- SLC19A1 (solute carrier family 19 member 1): immunodeficiency 114 (OMIM:620603, 1/1)

Phenotype: Megaloblastic bone marrow
Abnormal increased number of megaloblasts in the bone marrow.
Identifier: HP:0001980
Parent terms: is a Abnormality of multiple cell lineages in the bone marrow
